# enucleate erythrocyte differentiation

Organism: Sus scrofa
Source: Gene Ontology annotations
Aspect: biological process
Evidence codes: IEA electronic annotation

The process in which a myeloid precursor cell acquires specialized features of an erythrocyte without a nucleus. An example of this process is found in Mus musculus.

Genes annotated directly (2):
- CEBPG (CCAAT enhancer binding protein gamma): involved in, IEA
- TSPO2 (translocator protein 2): involved in, IEA

Further genes annotated to more specific terms (2):
- NEMP1 (nuclear envelope integral membrane protein 1)
- PLEK2 (pleckstrin 2)

Identifier: GO:0043353
Synonyms: enucleate RBC differentiation; enucleate red blood cell differentiation
Parent terms: is a erythrocyte differentiation
Child terms with annotated genes: enucleate erythrocyte development (2)
